GO term: spermatid differentiation
Species: Drosophila melanogaster
Database: Gene Ontology annotations
Description: The process whose specific outcome is the progression of a spermatid over time, from initial commitment of the cell to a specific fate, to the fully functional differentiated cell.
Identifier: GO:0048515
Synonyms: spermatid cell differentiation
Parent terms: is a developmental process involved in reproduction; is a cellular process involved in reproduction in multicellular organism; is a cell differentiation; part of spermatogenesis
Child terms with annotated genes: spermatid development (147)
Aspect: biological process
Evidence codes: IMP mutant phenotype

Genes annotated directly (13):
- aly (always early): involved in, IMP PMID:9389670
- ATPsynbetaL (ATP synthase, beta subunit-like): involved in, IMP PMID:23409089
- can (cannonball): involved in, IMP PMID:9389670
- Drice (Death related ICE-like caspase): involved in, IMP PMID:16887831
- E(bx) (Enhancer of bithorax): involved in, IMP PMID:19629165
- Gli (Gliotactin): involved in, IMP PMID:23409089
- mfrn (mitoferrin): involved in, IMP PMID:20565922
- mia (meiosis I arrest): involved in, IMP PMID:9389670
- ms(2)34Fe (male sterile (2) 34Fe): involved in, IMP PMID:23409089
- ms(2)35Ci (male sterile (2) 35Ci): involved in, IMP PMID:23409089
- ms(3)76Cc (male sterile (3) 76Cc): involved in, IMP PMID:23409089
- sa (spermatocyte arrest): involved in, IMP PMID:9389670
- tbrd-1 (testis-specifically expressed bromodomain containing protein-1): involved in, IMP PMID:23213453

Further genes annotated to more specific terms (145):
Ack Act5C Adgf-A2 alphaTub84D ana1 Arp53D asl atlas aux B9d2 blanks Bruce Bug22 Cby Cdc42 Cds Cep135 CG12395 CG13032 CG14835 CG16719 CG17118 CG17687 CG30268 CG30275
CG34297 CG42355 CG43167 CG4511 CG6980 Chc cmb Cog1 Cog2 Cog3 Cog4 Cog6 Cog7 Cog8 ctp Cul3 Cyt-c-d Dark Dhc36C Dhc62B Diap1 didum dila dj Dlc90F
Dnaaf3 Dnah3 Dredd Dronc Duba EcR eIF2A eIF3m EndoG Exo84 Fadd fan Fmr1 fws fzo gdrd gish gudu HBS1 heph hmw HP1e hyd Hydr2 Iswi
jar klhl10 Klp59D knon Lasp Lkb1 loopin-1 Mer mfr milt mlt Mst77F Mst77Y-13 Mst77Y-7 Mst84Da Mst84Db Mst84Dc Mst84Dd Mst98Ca Mst98Cb Nap1 nes Npc1a nsr ntc
orb2 Osbp oys pAbp pal Past1 pelo Pen peo Pif1A poe PolG1 porin Prosalpha6T ProtA ProtB Prtl99C Rsph3 S-Lap1 S-Lap2 S-Lap3 S-Lap4 S-Lap5 S-Lap7 S-Lap8
SAK scat ScsbetaA Sec8 shi sktl sns soti sw Taz tctn Tpl94D Tssk TTLL1A TTLL1B TTLL3B unc Vrp1 WASp yuri
